Organism: Bos taurus
Source: Gene Ontology annotations
Aspect: molecular function
Evidence codes: IBA biological aspect of ancestor; IEA electronic annotation; ISS sequence or structural similarity

Genes annotated directly (2):
- TPST1: enables, IEA
- TPST2: enables, IEA; ISS; IBA

GO term: protein-tyrosine sulfotransferase activity
Catalysis of the reaction: 3'-phosphoadenosine 5'-phosphosulfate + protein tyrosine = adenosine 3',5'-bisphosphate + protein tyrosine-O-sulfate.
Identifier: GO:0008476
Synonyms: protein-tyrosine sulphotransferase activity
Parent terms: is a sulfotransferase activity; is a catalytic activity, acting on a protein
